Organism: Mus musculus
Source: Gene Ontology annotations
Aspect: biological process
Evidence codes: IMP mutant phenotype

Genes annotated directly (3):
- Foxe3 (forkhead box E3): involved in, IMP PMID:17064680
- Lmx1b (LIM homeobox transcription factor 1 beta): acts upstream of or within, IMP PMID:20568247
- Cyp1b1 (cytochrome P450, family 1, subfamily b, polypeptide 1): involved in, IMP PMID:23979599

GO term: trabecular meshwork development
The progression of the trabecular meshwork over time, from its formation to the mature structure. The trabecular meshwork is a fenestrated endothelial-like tissue situated at the intersection of the cornea and the iris. The trabecular meshwork provides drainage for the aqueous humor.
Identifier: GO:0002930
Parent terms: is a tissue development; is a animal gross anatomical part developmental process; part of camera-type eye development
